regulation of intracellular pH
Candida albicans SC5314, Gene Ontology annotations

Any process that modulates the internal pH of a cell, corresponding to a change in hydrogen ion concentration.

Identifier: GO:0051453
Synonyms: cell pH regulation; cellular hydrogen ion homeostasis; cellular pH regulation; pH regulation in cell; proton homeostasis; regulation of cell pH
Parent terms: is a regulation of pH; is a intracellular monoatomic cation homeostasis; is a regulation of biological quality
Child terms with annotated genes: intracellular pH reduction (13); intracellular pH elevation (1)
Aspect: biological process
Evidence codes: IBA biological aspect of ancestor; IEA electronic annotation; IEP expression pattern; IMP mutant phenotype

Genes annotated directly (2):
- DFG16 (Dfg16p): acts upstream of or within, IMP PMID:17367383; IEP PMID:17367383
- PMA1 (H(+)-exporting P2-type ATPase): acts upstream of or within, IEA | involved in, IBA

Further genes annotated to more specific terms (14):
- CAALFM_C300630WA (uncharacterized protein)
- CAALFM_C503480CA (uncharacterized protein)
- CUP5 (H(+)-transporting V0 sector ATPase subunit c)
- FAB1 (1-phosphatidylinositol-3-phosphate 5-kinase)
- NHX1 (bifunctional K:H/Na:H antiporter)
- PEP12 (SNAP receptor)
- STV1 (Stv1p)
- TFP1 (H(+)-transporting V1 sector ATPase subunit A)
- VMA13 (H(+)-transporting V1 sector ATPase subunit H)
- VMA2 (H(+)-transporting V1 sector ATPase subunit B)
- VMA6
- VMA7 (H(+)-transporting V1 sector ATPase subunit F)
- VMA8 (H(+)-transporting V1 sector ATPase subunit D)
- VPH1 (H(+)-transporting V0 sector ATPase subunit a)
